outflow tract endocardial cushion
Mus musculus, Alliance of Genome Resources curated wild-type expression

Identifier: EMAPA:36710
Parent terms: is a endocardial cushion; part of outflow tract
Aspect: anatomical structure

Genes expressed here (51):
- Pecam1 (platelet/endothelial cell adhesion molecule 1): (TS19, immunohistochemistry) PMID:30455415; (TS19, immunohistochemistry) PMID:26708418
- Fgfrl1 (fibroblast growth factor receptor-like 1): (TS17, RNA in situ) PMID:19383940
- Smad6 (SMAD family member 6): (TS19, RNA in situ) PMID:23555309
- Hand2 (heart and neural crest derivatives expressed 2): (TS19, RNA in situ) PMID:23555309; (TS19, RNA in situ) PMID:33757801
- Ift88 (intraflagellar transport 88): (TS20, immunohistochemistry) PMID:25807483
- Arid3b (AT-rich interaction domain 3B): (TS20, RNA in situ) PMID:25336743
- Sox9 (SRY (sex determining region Y)-box 9): (TS20, immunohistochemistry) PMID:21749862; (TS19, RNA in situ) PMID:23555309
- Isl1 (ISL1 transcription factor, LIM/homeodomain): (TS18, immunohistochemistry) PMID:17947796
- Pdgfra (platelet derived growth factor receptor, alpha polypeptide): (TS19, RNA in situ) PMID:23555309
- Adam19 (ADAM metallopeptidase domain 19): (TS19, immunohistochemistry) PMID:14975714
- Itga4 (integrin alpha 4): (TS19, immunohistochemistry) PMID:14975714
- Vcan (versican): (TS17, RNA in situ) PMID:9734475; (TS17, RNA in situ) PMID:10930438; 2 more
- Lef1 (lymphoid enhancer binding factor 1): (TS20, RNA in situ) PMID:19961844; (TS20, RNA in situ) PMID:31844321
- Hapln1 (hyaluronan and proteoglycan link protein 1): (TS17, immunohistochemistry) PMID:17822691
- Has2 (hyaluronan synthase 2): (TS17, RNA in situ) PMID:10930438
- Hey2 (hairy/enhancer-of-split related with YRPW motif 2): (TS19, RNA in situ) PMID:23555309
- Crabp2 (cellular retinoic acid binding protein II): (TS21, immunohistochemistry) PMID:21409183
- Pbx1 (pre B cell leukemia homeobox 1): (TS18, immunohistochemistry) PMID:18849531
- Adamts5 (ADAM metallopeptidase with thrombospondin type 1 motif 5): (TS21, immunohistochemistry) PMID:21749862; (TS20, knock-in reporter) PMID:21749862
- Acta2 (actin alpha 2, smooth muscle, aorta): (TS20, immunohistochemistry) PMID:19961844; (TS20, immunohistochemistry) PMID:21749862; 5 more
- Fbln1 (fibulin 1): (TS17, immunohistochemistry) PMID:18538758
- Ltbp1 (latent transforming growth factor beta binding protein 1): (TS20, knock-in reporter) PMID:21181942; (TS17, knock-in reporter) PMID:21181942
- Plxna2 (plexin A2): (TS19, RNA in situ) PMID:23555309
- Hyal2 (hyaluronoglucosaminidase 2): (TS19, immunohistochemistry) PMID:28196902
- Cyp26b1 (cytochrome P450, family 26, subfamily b, polypeptide 1): (TS17, RNA in situ) PMID:35364055
- Wnt2 (WNT family member 2): (TS20, RNA in situ) PMID:19961844
- Htr2b (5-hydroxytryptamine (serotonin) receptor 2B): (TS19, immunohistochemistry) PMID:10978843; (TS17, immunohistochemistry) PMID:10978843
- Msx1 (msh homeobox 1): (TS17, RNA in situ) PMID:20225205; (TS19, RNA in situ) PMID:20225205
- Robo4 (roundabout guidance receptor 4): (TS19, immunohistochemistry) PMID:30455415
- Fzd2 (frizzled class receptor 2): (TS20, RNA in situ) PMID:19961844
- Postn (periostin, osteoblast specific factor): (TS18, immunohistochemistry) PMID:18313657
- Fn1 (fibronectin 1): (TS20, immunohistochemistry) PMID:21668976
- Twist1 (twist basic helix-loop-helix transcription factor 1): (TS17, RNA in situ) PMID:23555309
- Sema3c (sema domain, immunoglobulin domain (Ig), short basic domain, secreted, (semaphorin) 3C): (TS19, RNA in situ) PMID:23555309
- Cdkn1b (cyclin dependent kinase inhibitor 1B): (TS21, immunohistochemistry) PMID:27580238
- Adamts19 (ADAM metallopeptidase with thrombospondin type 1 motif 19): (TS20, RNA in situ) PMID:31844321
- Tbx20 (T-box 20): (TS17, RNA in situ) PMID:14550786
- Hand1 (heart and neural crest derivatives expressed 1): (TS19, RNA in situ) PMID:23555309
- Katnb1 (katanin p80 (WD40-containing) subunit B 1): (TS19, knock-in reporter) PMID:28791777
- Gata6 (GATA binding protein 6): (TS18, RNA in situ) PMID:10608869
- Crabp1 (cellular retinoic acid binding protein I): (TS21, immunohistochemistry) PMID:21409183
- Msx2 (msh homeobox 2): (TS19, RNA in situ) PMID:20225205; (TS17, RNA in situ) PMID:20225205
- Flt1 (FMS-like tyrosine kinase 1): (TS17, RNA in situ) PMID:20816797; (TS15, RNA in situ) PMID:20816797
- Htr2a (5-hydroxytryptamine (serotonin) receptor 2A): (TS19, immunohistochemistry) PMID:10978843; (TS17, immunohistochemistry) PMID:10978843
- Ugdh (UDP-glucose dehydrogenase): (TS20, RNA in situ) PMID:22815472
- Kdr (kinase insert domain protein receptor): (TS15, immunohistochemistry) PMID:20816797
- Flna (filamin, alpha): (TS19, immunohistochemistry) PMID:20549728; (TS15, immunohistochemistry) PMID:20549728
- Tmsb4x (thymosin, beta 4, X chromosome): (TS19, RNA in situ) PMID:8634336
- Bmp4 (bone morphogenetic protein 4): (TS19, RNA in situ) PMID:11512673; (TS21, RNA in situ) PMID:11512673
- Sox4 (SRY (sex determining region Y)-box 4): (TS21, RNA in situ) PMID:8614465
- Tnc (tenascin C): (TS15, knock-in reporter) PMID:12823230
